# glutathione disulfide oxidoreductase activity

Organism: Candida dubliniensis CD36
Source: Gene Ontology annotations
Aspect: molecular function
Evidence codes: IEA electronic annotation

Catalysis of the reaction: 2 glutathione + electron acceptor = glutathione disulfide + electron donor.

Genes annotated directly (3):
- CD36_07110 (monothiol glutaredoxin): enables, IEA
- GRX3 (monothiol glutaredoxin): enables, IEA
- TTR1 (dithiol glutaredoxin): enables, IEA

Identifier: GO:0015038
Synonyms: glutathione disulphide oxidoreductase activity
Parent terms: is a disulfide oxidoreductase activity
